Organism: Mus musculus
Source: Mouse Genome Informatics, Mammalian Phenotype annotations of single-gene genotypes

Genes whose perturbation gives this phenotype (8):
- Gli3 (GLI-Kruppel family member GLI3): Gli3<Xt>/Gli3<Xt> PMID:6049666
- Robo2 (roundabout guidance receptor 2): Robo2<tm1Mrt>/Robo2<tm1Mrt> PMID:17360927
- Sema7a (sema domain, immunoglobulin domain (Ig), and GPI membrane anchor, (semaphorin) 7A): Sema7a<tm1Alk>/Sema7a<tm1Alk> PMID:12879062
- Robo1 (roundabout guidance receptor 1): Robo1<tm1Matl>/Robo1<tm1Matl> PMID:17360927
- Tbr1 (T-box brain transcription factor 1): Tbr1<tm1Jlr>/Tbr1<tm1Jlr> PMID:9883721
- Map3k12 (mitogen-activated protein kinase kinase kinase 12): Map3k12<tm1Shir>/Map3k12<tm1Shir> PMID:17108173
- Pou3f1 (POU domain, class 3, transcription factor 1): Pou3f1<tm1Rsd>/Pou3f1<tm1Rsd> PMID:8698235
- Crtac1 (cartilage acidic protein 1): Crtac1<tm1Kota>/Crtac1<tm1Kota> PMID:21817055

Phenotype: abnormal olfactory tract morphology
any structural anomaly of the nerve-like, white band composed primarily of nerve fibers originating from the mitral cells and tufted cells of the olfactory bulb, but also containing the scattered cells of the anterior olfactory nucleus
Identifier: MP:0005237
Synonyms: abnormal olfactory tract
Parent terms: is a abnormal olfactory cortex morphology
